# regulation of cell maturation

Organism: Sus scrofa
Source: Gene Ontology annotations
Aspect: biological process
Evidence codes: IEA electronic annotation

Any process that modulates the frequency, rate or extent of cell maturation.

Genes annotated directly (1):
- KIF14 (kinesin family member 14): involved in, IEA

Further genes annotated to more specific terms (15):
ADAM7, BNC1, BSP1, BSPH1, CLEC7A, EDNRB, ELSPBP1, GPR3, LRRK2, MAP3K13, PRKACA, SIRT2, TCP11, TRIM58, WEE2

Identifier: GO:1903429
Parent terms: is a regulation of cell development
Regulates: regulates cell maturation
Child terms with annotated genes: regulation of neuron maturation (3); regulation of erythrocyte enucleation (1); regulation of oocyte maturation (5); regulation of sperm capacitation (5); negative regulation of cell maturation (4); positive regulation of cell maturation (8)
